# GTEx Brain 20-29 vs 60-69

Organism: Homo sapiens
Source: Harmonizome dataset GTEx Tissue-Specific Aging Signatures
Set type: tissue sample
Association: gene-tissue sample associations by differential expression of gene across tissue samples
Measurement: gene expression by RNA-seq

aging signature described by "GTEx [Tissue] [Background Age] vs [Sample Age]" (Genotype Tissue Expression)

Increased expression (250):
WARS2-AS1, ITGB4, RUFY1, AZGP1, PLA1A, SPAAR, SLC25A28, GSTP1, SLC52A3, PLSCR3, KRTCAP2, NOL3, CD79B, FAM167B, THADA, ZFPL1, NUPR1, IL17RC, EIF4EBP3, ATOH8, RPS27L, CA5A, GGT5, GDF15, CLDN5,
CDA, RPS28, TUT1, CLEC4E, CSTB, ACP5, SLC2A4RG, CFI, IFITM1, COXFA4L2, PRADX, SCAMP2, RRAS, HYAL2, H2AX, CP, LCN10, PTH1R, ZNF766, CFB, CLEC5A, PARP10, TMEM150A, NPIPB6, NRM,
EVA1C, SHARPIN, EPHX1, HK3, ADH1B, C14orf93, TRIP6, CDC16, TXNIP, NAGS, KLF15, FGR, PLEKHF1, SLC25A39, GFAP, ITPKB, COG7, MOB3A, LGALS3, TRGC2, UHRF1, IRF3, CORO1B, CHST14, FCGBP,
ACACB, MOCS1, CDK2AP2, FBXO46, PAXX, NHERF2, AQP1, TIPIN, H1-2, RAVER1, CST7, PLAAT4, FAM107A, PAK4, EVA1B, IFITM3, HLA-A, GPS2, CD81, PLIN4, ASCC2, EFNB1, TMEM216, TMEM179B, DCXR,
LINC00463, METTL25B, PSTPIP1, IZUMO4, HLA-C, PRF1, NR1H2, ROM1, CASC3, ID1, GIMAP5, NME4, SORBS3, DPP7, VWF, SLC3A2, PCK1, CSF1, TNS2, MYOT, NECAP2, KIF19, RPL28, ATRAID, IFI27,
SLC25A1, XPNPEP3, MIR34AHG, IL2RG, TAX1BP3, RBM42, CYP2J2, HSPBAP1, RNF114, RPS19, HVCN1, LGI4, MS4A6A, PLCD1, GJC3, BORCS8-MEF2B, MT1F, RAMP2, AUP1, APOBEC3G, SZRD1, LOC101927377, HSD3B7, BGLAP, DIP2C-AS1,
CHI3L2, EIF5B, SERPINF2, EDA2R, TST, PPDPF, ECI1, TOB1, CFH, SENCR, CDK11B, PTTG1IP, INTS14, CDKN2A, PELP1, HSPB1, RPL18, VNN2, PLIN1, C17orf114, LIPT1, RPL35, DBR1, SLC38A10, LSR,
DTNA, SLC43A1, MXI1, S100A6, SOX18, IFI35, CXCL1, SERPINA3, BCAM, SOD3, ID3, TRIM47, OSGIN1, AGTRAP, SLC35F6, MVP, CD72, RNPEPL1, SERPINB6, DERL2, BCL10, TPP1, CALCOCO2, FLT3LG, ZNF524,
PTGDS, RFXANK, PLAC8, LOC158434, ORAI3, SLC19A3, C4B, MFSD2A, ABHD4, KLHL21, RPS15, CAVIN3, TMEM115, OFD1, CLU, MAF1, PHYHD1, USP40, UNG, ZNF438, YIF1A, IL10RB, FKBP5, C1S, IRF2,
CASKIN2, CRYAB, PSMB8, A4GALT, CAVIN2, OTOS, METTL16, PHYKPL, RPS16, NFKBIA, CD34, SELENOM, ZNF652, PLCD3, CHRAC1, TAF8, ZBTB3, WASH6P, PSME1, FBXW4, TBC1D1, DHX58, ZBTB48, ECSCR, BGN

Decreased expression (250):
SRD5A1, RPL7L1, PLEKHB2, BRMS1L, SMIM17, ATRN, NALCN, PPP3CB, MYO5A, TTC9, VKORC1L1, PLAGL1, BLTP2, SAMD12, CALM1, APAF1, DOK6, OXCT1, KIF3C, SMAP1, SNCA, XPO7, FRG1CP, ARHGEF9, UBE2K,
BECN1, SGIP1, GABARAPL1, TRAPPC6B, SUCLA2, RGS7BP, APBA1, TMEM178B, REPS2, FRRS1L, PCDHA1, UBQLN1, MTX3, BEND6, MYCBP2, YWHAB, AFG3L2, JAZF1, DLG2, STOX2, LINC00662, SGTB, ROBO2, PRKCZ, ATP9A,
WDR82, PAFAH1B1, ANKRD34C-AS1, INPP4A, CHIC1, TRIM37, MLLT11, TATDN2, B4GALT6, MAPK9, IGFBPL1, COA1, CALN1, CCSER2, RAD1, DLAT, KIF3B, OLA1, HMG20A, ATXN10, NLGN4X, NCKAP1, TMEM183A, EPB41L1, CHD3,
HIVEP2, ATXN7L3B, PCMT1, CHM, G3BP2, LOC103344931, AREL1, RNF41, NIPSNAP1, ARL6, GDAP1, NEGR1, ATP5MC3, BLTP3B, VAMP2, STAU2, SLC35G1, RIMKLA, FAM3C, NDFIP1, STK24, RAB15, CLCN4, ZC3H15, MAP2,
RAB39B, HPCAL4, EEIG2, PRPS1, ITFG1, FAXC, PIK3CB, ACP1, KRT222, KCNIP4, FGF12, MAP2K4, TTC3, GALNT11, CALM3, ACTR10, EIF4E3, SRPK2, GNB1, SVOP, TADA1, ZNG1DP, ATXN1, MOAP1, UBE3A,
FBXO9, TOMM40L, FAM20B, NBEA, ZNF25, NIPA2, PCDHAC2, STRBP, NDUFAF4, VTA1, DMXL2, SYNJ1, UBXN2B, GDPD1, MCTS2, NECAP1, SYT11, ORAI2, RAB3C, ARL10, IDH3A, CRACD, DUSP3, DGKZP1, DCTN5,
YWHAG, DCLK1, GSK3B, TIMCC, CYRIB, CEP68, TASP1, AKAP11, MYT1L, DPP8, DYNC1I1, ARHGAP20, RNMT, CCZ1, SLC30A9, DLG3, PNMA1, DPP6, EBLN3P, PPFIA2, SEPTIN3, IPO9, SLC25A40, MTMR9, CYFIP2,
INSIG2, LARGE1, PNMA8A, ZNF711, DNAJC6, CAMSAP1, SELENOI, SMAP2, XKR4, EID2, SEC23A, PLEKHM3, FAR2P3, MEF2A, EIF4G3, NYAP1, ATP6V1A, TMOD2, RAB6B, ATP2A2, TMEM169, SCN2B, RAB11FIP2, ZNF594-DT, SIAH3,
ATP5F1B, B3GALNT2, VLDLR-AS1, UBE2V2, SLC9B2, DDHD2, METAP1, NDRG3, PGM2L1, AVL9, ZC4H2, MYH10, MCFD2, NF1, UQCRC2, NAPB, DOCK3, RFK, TIPRL, NDEL1, ADCY1, RAB6A, AFAP1, STMN2, PSD3,
LMBR1, ARHGAP44, UNC13A, ABI2, PPM1E, PRMT6, LAMTOR3, NSF, SYP, GNG3, AKT3, BLOC1S6, NUS1, SLC4A10, SH3BP5, SMIM13, GPRASP3, CERS6, RIMS4, TUB, DNAJC27, CLTC, DNAJC24, PJA2, WDR47
